GO term: anterior/posterior axis specification
Species: Mus musculus
Database: Gene Ontology annotations
Description: The establishment, maintenance and elaboration of the anterior/posterior axis. The anterior-posterior axis is defined by a line that runs from the head or mouth of an organism to the tail or opposite end of the organism.
Identifier: GO:0009948
Parent terms: is a axis specification; part of anterior/posterior pattern specification
Child terms with annotated genes: oocyte anterior/posterior axis specification (6); anterior/posterior axis specification, embryo (18); polarity specification of anterior/posterior axis (2); somite rostral/caudal axis specification (14); primitive streak formation (12)
Aspect: biological process
Evidence codes: IBA biological aspect of ancestor; IDA direct assay; IGI genetic interaction; IMP mutant phenotype

Genes annotated directly (20):
- Aurka (aurora kinase A): acts upstream of or within, IMP PMID:22939930
- Bmp4 (bone morphogenetic protein 4): acts upstream of or within, IGI with Gpc3 (occurs in hindlimb) PMID:10964473
- Cer1 (cerberus 1, DAN family BMP antagonist): acts upstream of or within, IDA PMID:15004567; IGI with Lefty1 PMID:15004567; IGI with Cripto PMID:18241853 | involved in, IBA
- Cripto (cripto, EGF-CFC family member): acts upstream of or within, IGI with Cer1 PMID:18241853
- Ctnnb1 (catenin beta 1): acts upstream of or within, IMP (occurs in embryo) PMID:10662781
- Ddit3 (DNA-damage inducible transcript 3): involved in, IDA PMID:16434966
- Gpc3 (glypican 3): acts upstream of or within, IGI with Bmp4 (occurs in hindlimb) PMID:10964473
- Hey1 (hairy/enhancer-of-split related with YRPW motif 1): acts upstream of or within, IGI with Hey2 (occurs in forelimb bud) PMID:15680351; IGI with Hey2 (occurs in hindlimb bud) PMID:15680351
- Hey2 (hairy/enhancer-of-split related with YRPW motif 2): acts upstream of or within, IGI with Hey1 (occurs in forelimb bud) PMID:15680351; IGI with Hey1 (occurs in hindlimb bud) PMID:15680351
- Ldb1 (LIM domain binding 1): acts upstream of or within, IMP PMID:12490556
- Lefty1 (left right determination factor 1): acts upstream of or within, IGI with Cer1 PMID:15004567 | involved in, IBA
- Lhx1 (LIM homeobox protein 1): acts upstream of or within, IGI with Pgap1 (occurs in embryo) PMID:10529425
- Nodal (nodal growth differentiation factor): acts upstream of or within, IMP PMID:11311163
- Pgap1 (post-GPI attachment to proteins 1): acts upstream of or within, IGI with Lhx1 (occurs in embryo) PMID:10529425; IMP (occurs in embryo) PMID:10529425
- Rnf2 (ring finger protein 2): acts upstream of or within, IMP PMID:12183370
- Six2 (sine oculis-related homeobox 2): involved in, IDA PMID:18321982
- Ski (ski proto-oncogene): acts upstream of or within, IMP (occurs in hand) PMID:11731796; IMP (occurs in foot) PMID:11731796
- Tbx18 (T-box18): acts upstream of or within, IMP PMID:15155583
- Wls (wntless WNT ligand secretion mediator): involved in, IMP PMID:19841259
- Wnt3 (WNT family member 3): acts upstream of or within, IMP (occurs in embryo) PMID:18028899

Genes annotated directly: involved in, IBA (6):
Cdx1, Cdx2, Krit1, Dand5, Cdx4, Lefty2

Further genes annotated to more specific terms (38):
Epb41l5, Ets2, Foxa2, Frs2, Fzd5, Gdf3, Hhex, Kdm6a, Lrp6, Mesp1, Mesp2, Nckap1, Neurog1, Nrarp, Otx2, Pcsk6, Pld6, Prickle1, Ripply1, Ripply2, Shh, Smad4, Srf, Tasor, Tbx3,
Tbx6, Tcf7l1, Tdrd1, Tdrd5, Tdrd6, Tdrd7, Tdrkh, Tifab, Tmed2, Wnt5a, Wnt8a, Wt1, Zic3
